# ZNF626 (zinc finger protein 626)

Organism: Homo sapiens
Source: TransmiR v3, ChIP-seq

Level 1: binding at a predicted promoter (1):
- hsa-mir-12136
